Relations of Homo sapiens AGO2 in MSigDB transcription factor motif sets, through Pathway Commons

AGO2 has its expression controlled by ARNT; ATF3; LEF1; MAX; MYC; PAX4.